Organism: Danio rerio
Source: FishEnrichr library Phenotype GeneRIF
Set type: genes linked to the term through PubMed papers that mention both

Genes (17):
- hmcn2 (hemicentin 2)
- tbx5a (T-box transcription factor 5a)
- fgf8a (fibroblast growth factor 8a)
- wnt11 (wingless-type MMTV integration site family, member 11)
- msgn1 (mesogenin 1)
- tbx1 (T-box transcription factor 1)
- vangl2 (VANGL planar cell polarity protein 2)
- rest (RE1-silencing transcription factor)
- cdc42 (cell division cycle 42)
- rac1a (Rac family small GTPase 1a)
- fbln1 (fibulin 1)
- prex1 (phosphatidylinositol-3,4,5-trisphosphate-dependent Rac exchange factor 1)
- tbx16 (T-box transcription factor 16)
- fgf24 (fibroblast growth factor 24)
- apela (apelin receptor early endogenous ligand)
- cxcr4a (C-X-C motif chemokine receptor 4a)
- churc1 (churchill domain containing 1)

Gene list: mesodermal cell migration
